Disease: mitochondrial complex 2 deficiency, nuclear type 2
Species: Homo sapiens
Database: GenCC gene-disease validity submissions
Identifier: MONDO:0030935

Genes (1):
- SDHAF1 (succinate dehydrogenase complex assembly factor 1): strong (autosomal recessive, PanelApp Australia) PMID:19465911 PMID:22995659; definitive (autosomal recessive, G2P)
